Compound: MC3343
Species: Homo sapiens
Database: Probes & Drugs

Targets (5):
- DNMT1 (DNA methyltransferase 1): biochemical pActivity 5.98; cellular pActivity 5.05
- DNMT3A (DNA methyltransferase 3 alpha): biochemical pActivity 5.55
- DNMT3L (DNA methyltransferase 3 like): biochemical pActivity 5.55
- EHMT1 (euchromatic histone lysine methyltransferase 1): biochemical pActivity 4.0
- PRMT1 (protein arginine methyltransferase 1): biochemical pActivity 4.0
